Organism: Sus scrofa
Source: Gene Ontology annotations
Aspect: biological process
Evidence codes: IEA electronic annotation

Genes annotated directly (3):
- SLC1A1 (solute carrier family 1 member 1): involved in, IEA
- SLC1A3 (solute carrier family 1 member 3): involved in, IEA
- TGM2 (transglutaminase 2): involved in, IEA

GO term: cellular response to cocaine
Any process that results in a change in state or activity of a cell (in terms of movement, secretion, enzyme production, gene expression, etc.) as a result of a cocaine stimulus. Cocaine is a crystalline alkaloid obtained from the leaves of the coca plant.
Identifier: GO:0071314
Parent terms: is a response to cocaine; is a cellular response to alkaloid; is a cellular response to oxygen-containing compound
